microRNA set: glucose import in response to insulin stimulus (GO:0044381)
Species: Rattus norvegicus
Database: miEAA, GO Annotations indirect mature

microRNAs (2):
rno-miR-133a-3p, rno-miR-133b-3p
